postsynapse of neuromuscular junction
Macaca mulatta, Gene Ontology annotations

The postsynapse of a neuromuscular junction. In vertebrate muscles this includes the motor end-plate, consisting of postjunctional folds of the sarcolemma.

Identifier: GO:0098975
Parent terms: is a postsynapse; part of neuromuscular junction
Aspect: cellular component
Evidence codes: IBA biological aspect of ancestor

Genes annotated directly (1):
- BLOC1S6 (biogenesis of lysosomal organelles complex 1 subunit 6): is active in, IBA
